Organism: Homo sapiens
Source: Harmonizome dataset Allen Brain Atlas Adult Human Brain Tissue Gene Expression Profiles
Set type: tissue
Association: gene-tissue associations by differential expression of gene across tissues
Measurement: gene expression by microarray

High expression (506):
AVP, OXT, HCRT, TNS3, FOXD1, PMCH, ENHO, CCL25, LOC389607, KCNK17, INSL5, LIN28B, FLVCR1-DT, FCHSD2, COL9A1, MPHOSPH8, SUN3, MBNL3, GLG1, CYP4Z1, RIMBP3, CALCR, FAM169A, MUM1, AEN,
HDC, NORAD, C6orf89, NEB, NINJ1, SREBF1, GAL, GAA, VAX1, CCR7, SERPINE1, GHRH, TBC1D14, AKIP1, CPO, SCAPER, DMRTA2, TBC1D13, KRABD2, IGSF1, TRH, FRMD3, CDC25A, DPF2, SIM1,
LRIG1, OTP, ACACB, ARHGAP36, WDR43, SMIM10L2A, ID4, OSBPL11, ZNHIT6, NME9, FADS1, NALCN, MAT2A, NR2F2, TERF2IP, CRHBP, LOC642929, FGFR3, ZCWPW2, PAM, ZNF280A, WEE2-AS1, DGKK, PODXL2, ZNF10,
PLIN1, B4GALT7, SMARCD3, PTGDR, MINAR2, KIF6, MYH7, SALL3, MEST, ASIC1, DKC1, SAMD3, ZNF705D, MYH15, FGF2, MAK16, ASB12, TAF1B, SNTA1, SLC22A17, PAK1IP1, UTP25, QRFPR, HES5, DIRAS3,
PURA, TBL1Y, GSTA3, CCDC125, TMEM31, ZNF853, SYT6, ADAMTS9, C17orf67, CASS4, APOE, ZNF705A, NAP1L3, OC90, SST, DHRS4-AS1, PCDH15, PRKX, POTED, NRARP, PHF13, KCNE2, RCN2, LOH12CR2, NDRG2,
DNAJC21, HHIPL1, HMGB1P1, G3BP1, GNPTG, HMGN5, FAM114A2, ELOA, RNF25, ANGPTL4, NTSR2, ACO1, KCNJ5, FMO2, TMA7, POLI, BCAR3, DPP7, DTD1, PATL2, ZCCHC7, SLC25A21-AS1, TMEM44, CEBPD, FAM133A,
TAOK3, SLC25A36, PCYOX1, CD72, NLRP2, CD5, PCDH17, EBF4, ZC2HC1C, UBAP1L, KIF11, PLA2G1B, IGFBP3, DLX2, WDR48, SMARCC1, SHC2, DLK1, ZAR1, SPRR2G, DZANK1, LRCH2, USP17L8, CALY, KBTBD6,
GBP7, SOHLH2, RBBP8, KIAA0586, NGB, ZBED10P, LY6K, UGT2B28, CASK, RFX4, USP30, RALYL, ZMAT1, NFKBIA, LOXL3, KIF26B, NAGS, IKZF2, SSR4P1, MAFF, LPP, ZMYM3, PCSK1N, PARD3B, TCEAL2,
GPC3, CERS1, AGPAT2, RCC1L, SHISAL2A, GLUD1, TLE6, CRELD2, BCL3, CITED1, SLC26A8, TMEM150A, TDRD12, RAB3B, CD200, TAPT1-AS1, SRSF5, ZNF2, ODAD4, TRDN, IL15RA, ERBIN, RNF149, THEM4, GABRQ,
TLR4, URB1-DT, NAT10, IGDCC4, PPP1R10, MIPEP, MRAS, DNTTIP2, ZKSCAN2, DNAJC28, CEP290, LOC728392, MAOB, LOC642852, PPP2R3B, TRIM66, CRYL1, CTAGE11P, RADX, GHR, APOC1, SCGN, LOC100132240, KIF7, SCN5A,
CD247, UNC119B, HACD3, AASDHPPT, GNG8, UAP1L1, TMEM248, NPVF, TEX38, FKBP5, JRKL, FOXN2, TMEM196, CASTOR1, LARP7, SUMO4, PGR, NKAIN4, NSUN2, GNLY, DIAPH1, GNAS, SAMD11, ARSL, GNG4,
ECEL1, NOL8, LOC150519, HCRTR2, SMO, CENPL, CFAP70, ONECUT1, OCRL, ABCB6, CABLES1, NHS, LOC79160, KIF19, IFNA16, BMP2K, C8G, ACADS, ESF1, ALDH5A1, PTGFR, MAGED4B, MOV10, PABPC1L2A, ASIC2,
TRAM1, ZNF597, HEYL, NTS, PANX3, C1QTNF9B, PEG3, SGSM1, TCEAL3, DHRS2, MSRB3, GPX7, MRPS26, ATXN3, LACC1, SCN7A, PARS2, CARTPT, LOC100132831, ADRA1A, ZNF804A, SNX13, RPN1, ING5, AHCYL1,
FAIM, ODR4, USP10, EGFL6, TSPYL4, TP53BP1, SRC, QPCT, AMACR, LOC390705, ONECUT2, ADCYAP1R1, CLPTM1L, N4BP2L2, MAST2, PHF8, CRABP2, CDNF, MAMLD1, JCHAIN, TRMT112, MAGEL2, FRMPD1, AHSA2P, CFAP91,
GEMIN5, CCDC191, ALB, STK32B, PLEKHO2, ANKRD55, UTP11, ZNF438, ANKFN1, LOC100129616, PHYHD1, ZCCHC18, RAP1B, FNDC9, WNT7B, GLIS3, PEG10, TAOK1, OXTR, TMEM91, AK9, TXNDC5, PDK4, CCDC102B, SYTL5,
DRC11, FKTN, IMPACT, TMX4, THSD7B, AIG1, TBL1X, DPYSL3, IHH, ZDHHC15, EID1, SCARNA17, GAD2, MTHFD2L, PARN, DKK1, IL13RA2, PBXIP1, TMEM35A, CRIM1, BAIAP3, CCDC122, CXXC4, TPST1, ATP13A4,
ELAVL1, DGLUCY, PLCE1, POM121B, FAM217A, NOS1, GALR1, PUM1, DLX1, ZFP36L2, CCDC88A, MYO7A, LIN7B, PABPC1L2B, C22orf42, ADGRA3, PSG11, NT5C2, PMS2, TXNRD3, CD63, TOB1, NAP1L5, TRAPPC3L, VPS39,
MICALL2, UQCC6, DAAM1, CSMD3, HGSNAT, ACOX1, GDF1, ADGRG2, NAP1L6P, CCDC102A, PYCR1, CYP4F11, LOXL1, LSM12, NID1, LPA, ALK, EIF3CL, TMEM267, EPS8, MPHOSPH10, PSD2, TMEM41B, COG5, A2ML1,
G3BP2, EIF2AK2, GRN, SRP72, KPNB1, ARID4A, SLC22A6, KRTAP4-11, ARHGAP31, SCG2, DOCK6, ZNF331, KLHL27, METRN, POTEI, EGFEM1P, ISYNA1, MYDGF, ZNF280B, NUMA1, GEN1, SYNRG, GHDC, AFDN, PAIP2B,
TSN, DENND2A, L3MBTL1, LINC00029, PCDH18, GLRA2, FIGN, RBM12B, TADA3, PEX39, ZNF275, CD81, LINC01347, FABP1, SLC18A2, WDR75, TRAM2-AS1, SCML4, TMOD4, ANKIB1, MRO, GHSR, SNX4, USP24, COPB2,
MAGEC3, BAZ1A, C2orf72, DRAM1, GRB10, KLHL15

Low expression (1014):
H4C2, ACTG1P4, TMEM105, ZNF205, H2AC4, BARX1, UBL4A, OR10Q1, KLHDC7B, GEMIN7, H4C8, UPK3A, NFAM1, FOXD3, CDX1, LRFN1, H4C6, GFRA4, OR2A5, RBPMS2, SNRPE, TACSTD2, CAPRIN1, LOC100129917, FAM222A-AS1,
ZNF689, DIO3, HFE, ATP5PF, TNNT3, GJB5, LY6G6C, NPR1, ZNF263, ASCL5, TYSND1, ZNF581, ADRA2B, LOC729603, EMC6, SHANK2-AS3, IGSF23, KLHL30, ACTL9, WNT3A, WFDC12, ANXA2P3, SBK1, PLPBP, LCE3A,
GALP, KRTAP12-2, SULT2B1, TIMCCP1, TRAPPC14, CYB561D1, VIL1, KREMEN2, DCD, KCNJ15, ZNF467, CYP4F2, GP9, SYNGR4, H2BC15, TFAP2C, OSBPL7, GPR27, SPIB, GDF5, CD3E, MYPOP, THTPA, KIF18B, FXYD2,
PEX7, KRTAP6-1, LOC392352, PABPC4, LOC100130856, CAPNS2, TAPBP, EEF1A1P32, TLR9, KDM8, OR1E1, NDUFB4, AKNA, SUMO1P1, LINC00957, S1PR4, SMIM1, FAM30A, CYAT1, CLDN18, MAFA, C18ORF21, ZNF552, LOC643997, MORF4,
INO80D, SGCA, SLC22A31, EPB41L4A-AS2, STARD5, C11orf86, RSL24D1P11, MOGS, TNFSF9, LTBP2, TARM1, YWHAH-AS1, MBTPS2, FGF8, MED18, HNRNPCL1, LINC02901, PIAS4, NDUFB11, TNFRSF8, OXLD1, H2AC1, MYADML, KISS1, KRTAP5-3,
TNFRSF10A, SYCN, SMIM22, LOC283683, C10orf95, SBF1P1, MPZ, OVOL3, LOC643438, PSPN, KMT2D, AZU1, RNPEP, ZNF549, SMCR8, HMCN2, VWA5B2, KLK12, ALOX15, CD244, BORCS8-MEF2B, LOC100288788, FBXL8, ATP5PDP3, ZBTB8OSP1,
CYB5A, CLCN1, KCNK6, PIGO, CSHL1, ZNF574, F2RL3, SPACA1, PAX7, SLC30A2, FOXD4, REEP6, RSPH3, PYY, EIF1P3, NSDHL, PRAP1, TNNT2, CDHR5, PDE4C, NPFFR1, KRTAP5-6, CTBP2P5, NPSA, ST20-AS1,
PAK4, FCMR, SF3A2, TMEM151B, RIPPLY1, CCDC9, TNFRSF4, NFRKB, LOC100129831, GPR63, TMT1B, KSR1, CSF2RB, H4C12, KIRREL3-AS3, OR2T4, CCT6A, SLC5A2, RETREG3, APOA5, AKAIN1, KRTAP21-1, LOC439933, DSTNP3, SLC26A1,
GTF2E2, PITX3, ADAMTS14, RASGEF1C, TMEM252, LMX1A, PABPN1L, MYH14, LOC650157, LOC393078, SPEM1, PRDM7, RLN2, TFDP3, ITGB1BP2, SNX20, DDX19A, POFUT1, OTUD4, USP19, MRPS24, SLC23A3, HSFX1, FBXL9P, AQP7,
KRTAP12-4, RAD51, UTS2R, MSLNL, BMS1P4, H2BC8, H2AC8, SBNO2, NKX2-6, CCR9, DCAF12, TMEM207, KRTAP10-11, PPIAP26, MRPS18C, H4C14, ODF4, TEX101, E2F2, C22orf46P, SUPT20HL1, A4GALT, SPATA2L, RNF113B, CPN2,
CLCNKA, OR4F21, ZNF668, KRTAP1-4, ZSCAN21, SLC34A1, GMPPB, SLURP1, UFSP1, DRC5, INGX, FERD3L, XRCC6P5, OPN1MW, LINC00938, HS3ST3B1, NUP155, C11ORF48, AQP3, KCNH4, CEACAM20, UQCRHP2, CHRNG, VPS29, TCP1P3,
H2BC5, TMEM131L, ALPL, IMPDH1, KRT8P45, FLJ11292, FNDC11, MTCP1, API5, TEX56P, LOC100132644, CFL1P1, LINC00852, ARVP6125, GALR3, KRT71, MAPK12, DUSP23, NXNL1, ZBTB48, NCK2, C20orf173, KGD4, LOC100128416, MOS,
CNIH1, NPBWR2, KRT14, GGT2P, COL26A1, KDM7A-DT, LOC728739, FUT5, PGM2, ASMTL-AS1, WFDC5, MSGN1, TBC1D10B, PGAM1P5, G6PD, CCL3, ENTPD2, SCARA5, FLJ22184, COMMD2, EIF4H, RBP2, SOWAHB, CRYBB2, MGRN1,
AGFG1, ATP5F1C, TBL3, CCL4, DMPK, CBX8, RPF2, ORM2, GOSR2, EOLA1, MPIG6B, RBBP8NL, LTB, CCDC28B, RPL29P2, ZNF428, CARD17P, SACK1E, RFC4, OR2Z1, NDUFB3, MGAT1, ST6GALNAC4, TOMM22, KAAG1,
WDR86-AS1, NAXD, TSPO2, NKX6-3, PF4V1, ATP5F1B, ALKBH4, MORN1, FLT3LG, OR4C15, PANX2, MRGPRF, MSX2P1, LOC400553, SH3BP5L, NDUFB10, LOC402644, COL4A1, ELOVL3, THEMIS, IRF2BP1, COMMD5, KRTAP6-2, SCRT2, SLAMF8,
LRRC15, FAM167B, DLK2, APEX1, H2BC4, BUD31, MAGEA8, SUPT4H1, LOC401010, TNP2, PCNX3, KDELR3, CNTFR, LINC00671, IGHG4, LOC100418883, LBX2-AS1, PRB3, MRPS28, DEGS2, FFAR1, HES6, SLC10A3, LACTBL1, CHCHD7,
PARP10, CASP16P, DOT1L, WDR93, PFKL, DOK3, ELOC, COA1, H3C12, KLHL17, HMGB3P30, FOXM1, SNAI3, OR1N2, TFAP2E, P2RY4, LOC100130987, SLC13A2, ZNF239, CT47B1, ALDH3A1, SF1, CACNA1F, C12orf56, TTTY14,
URB2, POTEM, CDK5RAP1, HNRNPA2B1, CCT6A2P, CCBE1, EBP, ASTN2, PRDM6, ACBD4, KRT7, FAM209B, SH2D1B, P2RX3, LRTM3, ECSCR, PIGF, ITGB1BP1, FLAD1, KRT33B, AANAT, OR5B17, DRG1, SPATA31C1, SDHD,
FGF6, LTK, CDC20, CDSN, MAPK8, ZNF408, PCDHB3, DOK2, OR4K1, RNASEH1, TIMM29, PSMF1, SLC49A3, CFL1, USF1, HNF4A, TRIM35, RNF44, LRRK1, BEST3, GLA, ZBTB22, CHST10, PABPC3, CREB1,
NDUFA12, SNRPEP4, ZNF202, KIFBP, SOBP, KCNK4, GAS2L2, ASPDH, GPR142, RSL24D1, FUT6, TMPRSS9, PDHX, BNIP3, COLEC10, H3C6, GATAD2B, ATP5MJ, GDPD3, SFRP5, VPS37C, GPR15LG, TPM1, TMEM109, GDNF,
RASIP1, TSPAN5, BRF2, CDH16, AFF3, TMEM214, PSMD6, OR4A47, MMADHC, FGF22, TFR2, LITATS1, CITED2, RNASE4, ATP1A4, RBP5, LAGE3, COX8C, FGF5, AP5B1, PRCC, GBP5, LOC390282, CYP4F35P, GTF2H1,
LRWD1, LINC01556, RPS4Y2, EIF3LP3, HYAL1, H2BC10, PDP2, GALE, GGNBP1, MRPL33, CCNB2, LOC284837, CYP1A1, LOC731157, CT47A11, RTN4RL2, BMP4, LOC727916, URM1, NAP1L1, TMEM52, AMDHD2, GNRH2, EIF3F, GBP6,
MSX1, RDH14, NQO2, APH1A, OOEP, CDC123, FARS2, SPRY3, BTNL2, SLC46A2, HNRNPUL2, PHF7, GLYATL2, UNC50, KRTAP2-4, ATG12, CHCHD3, FCN3, WRAP53, AIMP2, TOR2A, OIP5, LINC00663, TRMT61A, BOLA1,
OR2Y1, ISM2, GSPT1, SIAH2, BDKRB1, ACTBL2, MEN1, MLLT6, CTU1, B3GNT4, GOLGA2P7, CAPN14, SLC25A5, SDHC, OR8J1, B4GALNT2, ZDHHC18, SERTAD1, SCN10A, SUCLG1, PRSS57, FASTKD2, ZBTB4, ANKRD13B, CCNB1IP1,
GCGR, GOSR1, NEURL3, HLF, FLJ20712, LINC00470, OTC, SEPHS1P4, APOA1, CHPF, LOC729317, COL5A1, KCNG2, POLR2F, CASKIN1, PLD2, SLC36A3, NDUFAF5, CRMA, TSPAN14, FAM131B, RPS4Y1, TOMM5, ICMT, RAB32,
HMGB3P24, MED21, FGFRL1, CFAP107, PIK3R5, LOC646127, ITGA11, H4C9, FAM32A, FADS6, COLEC11, CBY1, FRG2C, PGCKA1, RITA1, DCPS, RSRC2, MED7, ZNF256, BTBD19, FAM124B, CDK10, OPA3, CYP24A1, KRT83,
HNF1A-AS1, PRG3, C20orf181, HBM, CRYBB2P1, DNLZ, FIBCD1, SERINC3, OR7G2, ERICH1, LOC644172, DRD3, ENO3, PSMB3, LYNX1, NDUFB5, RPS10P7, KRTAP5-7, CNOT9, LCN8, CCL27, MKRN2, PIP4K2C, KRTAP20-2, SFTPA1,
CHRNB3, GBGT1, FRG1BP, H4C11, MCOLN1, SIGLEC6, SLC35G5, CNOT8, LIF, UBIAD1, TPT1P8, PIP5K1C, IPPK, ADO, SH3YL1, FAM86C2P, ABHD2, ZNG1F, LOC100132304, AP1M2, CACNA1A, LEFTY2, ELOA3P, KCNK13, FH,
RPTOR, TTI2, BCL7B, LOC100289290, RPA3, NCF4, PSMC2, PLD4, BCS1L, TWIST1, GAPDH, DAGLA, MIGA2, SET, ATG10, PTGIR, VWA7, CCL1, PPP5C, SOFU1, FBXL19, EXOSC6, KIF12, TBX15, USP6,
LCE1F, ESRP2, MRPS14, EMC8, SMARCB1, SBF1, RAET1K, CRSP8P, LRRC37A16P, RAB3D, ADSL, LRRC57, CLPS, ALDH3B2, FFAR2, PPM1G, ZNF648, METTL13, ANXA11, PRSS38, ATP5PB, PTGER1, DUX4L15, CR2, R3HDM2,
RIPPLY2, ZFP64, TMEM179, GLYATL1P4, SMUG1, TRAPPC8, UCA1, HAGHL, MXRA7, F2R, NDUFS5P7, MSRA, ACSF3, LASP1, ORM1, LY6D, AIMP1, BRD7P3, SERF1A, PLN, SLC39A5, PFN3, SELENOI, SV2B, HSPA8,
CACNG7, NYAP1, COMMD1, KRT39, TACR2, DEFB118, COX7A2, SPRR1A, MYEOV, PGK1, BCL7A, NACA4P, FOXB2, PTCRA, MAGEA2, INO80E, THOC7, MRGPRG-AS1, EOLA2-DT, ADAT1, USP2, CEACAM16, NOA1, OR6M1, KCNK7,
FAM168A, INKA2, LOC100131582, RNF151, GJD2, PLEKHG6, HUS1B, MTA1, ZNF775, MRPL54, PRR7, BANK1, PRRX2, TRAPPC3, ACP2, SP6, EVPL, DSP, SLC36A2, THOC5, GSC2, LOC643387, EXT1, CHMP3, LOC100289143,
PRSS42P, NDUFAB1, CCDC51, SLC29A2, RBMY1A1, KRTAP22-1, SPMIP3, WT1-AS, HNRNPKP3, GTF3A, BANF1, CCNP, ARTN, DAPK3, LCE2C, ZNF517, PSMC1P4, EPB41L4A-AS1, MED27, ATP9B, KRTAP19-7, ENDOG, LOC100286946, WFIKKN1, CDK16,
COX5A, LMO2, ARPC3P3, ZBED4, LGALS9, EDC4, TMEM14B, SYT7, CPN1, PCMT1, FBXO34, COASY, NHLRC4, MAPK8IP3, MFHAS1, PROSER3, EPN3, ZNF737, OGFR, PRB4, CGB2, CALML3, NDUFS4, UBE2D2, HLA-H,
GJA10, APOL4, NDUFS6, HRCT1, CNPY4, TNFAIP8, ZNF862, GUCA2A, TMEM244, HNRNPA0, VPS25, LOC494141, PHETA1, MRPS23, SMIM12, CDHR3, TMEM198B, CAPZA2, ULBP1, CKM, INCENP, LETMD1, COA4, CHRNE, NSA2,
CELA2A, NDUFA9, LURAP1, UQCR10, MAT1A, IMPG1, ZDHHC19, HAPLN3, PNPLA7, SPPL2B, LARP1BP1, NPBWR1, RPL21P44, NDST2, SMPDL3A, COPA, TVP23C, C2CD4D, DCTN6, EIF3K, ANKRD2, DUSP8P1, AFAP1L1, METTL27, SECTM1,
HORMAD2, TUBA3C, IKBKG, CATSPERG, HCCS, PPT2, HPX, IDH3G, CREG1, TPCN2, CLCA1, IFITM5, SNRNP40, PLPP7, RHBDL1, YARS1, COX10, MAZ, PLCH2, KRTAP10-6, EHMT1, NFYC, FEV, GHRLOS, SNRPA1,
NUTM2E, OR2G6, TIMM17A, PLAC8, AMIGO1, PEX16, MRPL36, WDR62, LYPD2, XPNPEP2, GGT1, TIAL1, PARL, MSLN, PCARE, OCEL1, TMC5, PEX6, CYP1B1-AS1, NFIC, RPL22, NDOR1, TCL1A, LSM3, GPR78,
NKX1-2, COX8A, MARS1, STK16, FLJ36848, ANKRD40CL, SH3GL1, LOC100128361, ASTE1, CACFD1, GPR173, SUPT6H, TTC16, LONP2, CBX2, ZNF787, MPI, GABARAPL1, INHBE, DUSP5P1, CAMP, DCTPP1, SPTBN2, FFAR3, DRD4,
PKN3, FSCN2, BBC3, PRSS21, SEPHS1P1, ZSWIM3, STYXL1, PPIAP31, MKKS, PCDHB7, LZTS3, HINT1, PEX26, TNFRSF18

Gene list: lateral hypothalamic area, tuberal region, left
